Organism: Homo sapiens
Source: Enrichr library DepMap WG CRISPR Screens Broad CellLines 2019
Set type: genes whose CRISPR knockout reduces the fitness of a cancer cell line
Resource: https://depmap.org/

Genes (452):
PPTC7, UCN, CCDC144NL, NAMPT, IBA57, PHKG1, TREML2, PPME1, DHFR2, ISCA1, MBNL1, MRPL30, VCPIP1, MRPL23, RMND5A, TRIM28, TECR, LCE1E, HNRNPUL2, WASF2, SLC18A3, SLC3A2, MRPL47, TADA2B, FOXRED1,
RBM33, CSDE1, NSMCE4A, C16orf86, FDX1, SDHAF1, ZER1, DLST, PRPF39, GON4L, PCSK9, ESR1, DERL2, H3-5, NDUFS7, TIMMDC1, NDUFS8, COX4I1, ANTXRL, MT2A, HEMK1, H2AC18, RER1, RARA, XPR1,
OR2A4, NDUFB7, ARMC6, AAAS, MAP3K7, SP7, COX11, PAPOLA, SLC2A1, SLC7A1, RPIA, LRRC1, H2BC10, ABHD17A, MRPS30, CARS2, CYP4F11, PRLHR, UQCC2, PALB2, OR4N2, LPAR2, PDS5A, RHOA, HES7,
MON2, BRD8, MIB1, PRAMEF17, TRMT10C, FGFR2, NUP58, RNF103, C3orf38, RBFA, PAXIP1, CCNF, ACD, GATAD2A, KIF20B, USE1, NUFIP1, C19orf25, PCED1B, DPH2, SNRPB2, TM7SF2, GPAT2, CASZ1, ZC3H7A,
SGPP1, LAMTOR1, FPGS, POLG, NARS2, HNRNPCL1, ARID3A, FASTKD4, NAGLU, COX16, BIRC6, DCAF6, MEAF6, NCLN, LIN52, ALX3, EGLN2, VPS54, UVRAG, MIMS1, CS, MTG1, MED24, FEM1A, OR5L2,
OR10C1, SPDYE1, NDUFC1, OR8A1, ZZZ3, IDH3A, KCNN1, TALDO1, CHTOP, MRPL24, H2BC15, NDUFB5, DIXDC1, CR1L, MRPL46, TTC7A, MTRF1L, IPPK, SETD5, PIGH, SCO1, MMACHC, ZNF33B, BCAN, RFWD3,
KIDINS220, TYMS, CD2BP2, ABT1, PIK3CB, KMT2D, BCAR3, COX10, OXA1L, UMPS, ZNF133, CAD, SH3RF2, PXN, CHST4, ACACA, TMEM242, ATP1B3, AMBRA1, BAZ1B, RAB10, CRAMP1, MTERF4, SIVA1, GSTM4,
KHDRBS1, LTB4R2, KNTC1, FTH1, WARS2, TBX3, SYVN1, MRPL51, CCDC12, CABP4, BCL9L, CLPB, H1-4, ZSWIM8, ZNF728, LST1, TAF5L, IER3, TEFM, OGFR, UQCR10, UBE4B, CRACDL, NOA1, MARCHF5,
SMUG1, VPS39, MYB, PRP4K, EXT1, MRPL58, NSRP1, ABCG1, LYZL4, SNAP29, RFK, NDUFC2, MEMO1, MRPL44, XYLT2, EEF1E1, DPPA2, ELAVL1, WDR88, OR2A25, C1orf74, GFPT1, DMRTA2, MTERF3, ST20,
DNM1, GOLGA6L6, ZDHHC22, NDUFA5, SP1, NIPBL, CDC25B, TSC22D2, MZF1, FLII, PAICS, BPTF, ALDH18A1, NFU1, ZNF335, DLD, MTRFR, SLF1, PDE12, ATP5PF, UXS1, IGSF3, LUC7L2, RNF123, NDUFB2,
DIDO1, GNG5, STT3B, MTRNR2L1, MRPS18C, RNASEH1, GTF2I, RMND1, PGPEP1, NDUFB9, TULP1, OPA1, KRT7, H2BC3, TRNAU1AP, RHEB, TM2D2, RPUSD3, MSL1, LMAN2, VPS36, KRT18, EED, DLG5, PALM3,
SUGP2, SAMD4B, REXO2, EXOC2, TRUB2, NCOR2, SMAGP, UTP6, KRAS, SPDEF, MRPL48, TRIM49C, HCRTR1, NDUFB3, MEX3A, MINDY2, CLPX, GTF2F1, SP2, C19orf67, BORCS5, H4C12, DPPA5, TFAP2A, RREB1,
NDUFA10, TEAD3, ATMIN, YME1L1, MAP2K7, OGFOD1, BRIP1, FLOT1, PTP4A2, SLC39A10, FBXO28, ADNP, SLC31A1, DHX30, HAX1, KLF16, NDUFS1, FUBP1, PLEKHN1, DPH1, UBE2Z, CWC25, TAF4, GBE1, FOXL2,
GATC, GCSH, NDUFA13, SLC16A5, CDK4, GADD45GIP1, QRICH1, ATP5MG, ATP5PO, CHKA, CYB5R4, ESRRA, KRT6A, DDX39B, MXRA7, CCDC51, FBXW11, B3GNT3, LIN54, SAMD4A, DARS2, KCNJ4, HAPLN2, MRPS2, TSSK4,
COX6B1, TBP, INTS12, KRTDAP, NDUFAF7, MRPL1, ABI1, OGDH, ASCL5, MGAT1, COX18, FOXA1, C8orf33, NDUFV2, EP300, TAF6L, ALKBH1, HSP90AB1, TRIP12, DDA1, OR9G1, ATP5F1A, HS6ST1, RBSN, EPC1,
SOCS3, SMARCA5, SUZ12, FOXM1, LIPT1, SCRT1, CDCA3, KEAP1, PAX9, COA6, MED25, CTDSPL2, CYFIP1, ATP5PB, RAB11A, BAK1, DDX28, TM2D1, MAPKAP1, RRAGC, ANKHD1, COA3, PEF1, STXBP3, SUPT20H,
MRPS28, STN1, PRR22, RAC3, KRT17, GATA3, LIAS, NFATC2IP, CLUH, STX4, FKBP8, AKT2, RBM47, SYNCRIP, MLX, MAST3, OR2A1, RFC1, COXFA4, PDCL, ATXN7L3, PTCD1, RND1, RPUSD4, ASF1B,
ADSS2, MTR, NSUN4, NDUFAF1, AKT1, MRPL37, IHO1, BOLA2, NDUFS3, TRIR, NDUFA9, RFFL, FGFR4, TADA1, GRHL2, CDK13, KLHDC8A, MAIP1, NDUFAF4, COA5, CPAMD8, MALSU1, MAEA, LIMS1, FOXP4,
RANBP3, PUM1

Gene set: MDA-MB-415
